RNA polymerase II CTD heptapeptide repeat phosphatase activity
Drosophila melanogaster, Gene Ontology annotations

Catalysis of the reaction: RNA polymerase II large subunit CTD heptapeptide repeat--phospho-L-serine/threonine (consensus YSPTSPS) + H2O = RNA polymerase II large subunit + phosphate.

Identifier: GO:0008420
Synonyms: CTD phosphatase activity; RNA polymerase II carboxy-terminal domain phosphatase activity
Parent terms: is a protein serine/threonine phosphatase activity; is a RNA polymerase II CTD heptapeptide repeat modifying activity
Aspect: molecular function
Evidence codes: IBA biological aspect of ancestor; IDA direct assay; IEA electronic annotation; IMP mutant phenotype; ISS sequence or structural similarity

Genes annotated directly (5):
- CG34183 (uncharacterized protein): enables, IEA; ISS
- Fcp1 (TFIIF-interacting CTD phosphatase): enables, IEA; ISS; IBA
- Ssu72 (Ssu72 CTD phosphatase): enables, IDA PMID:21159777; IDA PMID:30971428; IBA
- hzg (herzog): enables, IEA; ISS; IBA
- mts (microtubule star): enables, IDA PMID:32966759; IMP PMID:37995689
